Disease: Acute lymphocytic leukemia
Species: Homo sapiens
Database: DisGeNET, curated associations
UMLS: C0023449
Class: Neoplastic Process

Associated genes (7):
- CDKN2A (cyclin dependent kinase inhibitor 2A): score 0.40; GENOMICS_ENGLAND; 1 papers
- NOTCH1 (notch receptor 1): score 0.40; GENOMICS_ENGLAND; 1 papers
- IKZF1 (IKAROS family zinc finger 1): score 0.40; GENOMICS_ENGLAND; 0 papers
- SH2B3 (SH2B adaptor protein 3): score 0.33; GENOMICS_ENGLAND; 1 papers
- FBXW7 (F-box and WD repeat domain containing 7): score 0.33; GENOMICS_ENGLAND; 0 papers
- BLM (BLM RecQ like helicase): score 0.30; GENOMICS_ENGLAND; 1 papers
- LIG4 (DNA ligase 4): score 0.30; GENOMICS_ENGLAND; 1 papers
